# impotence

Organism: Saccharomyces cerevisiae S288C
Source: Alliance of Genome Resources disease annotations
Evidence codes: IEA electronic annotation

A sexual dysfunction that is characterized by persistent or recurrent inability to achieve or to maintain an erection during sexual activity.

Associated genes (7):
- COF1 (cofilin): marker via orthology, IEA based on Cfl1 (Rno)
- DYN2 (dynein light chain): implicated via orthology, IEA based on Dynll1 (Rno)
- HDA1 (histone deacetylase HDA1): marker via orthology, IEA based on HDAC4 (Hsa)
- HOS2 (histone deacetylase HOS2): marker via orthology, IEA based on Hdac3 (Rno)
- HST1 (histone deacetylase HST1): marker via orthology, IEA based on Sirt1 (Rno)
- SCH9 (serine/threonine protein kinase SCH9): implicated via orthology, IEA based on Akt1 (Rno)
- SIR2 (NAD-dependent histone deacetylase SIR2): marker via orthology, IEA based on Sirt1 (Rno)

Identifier: DOID:1875
Synonyms: erectile dysfunction; male impotence; male sexual impotence; sexual impotence
Parent terms: is a sexual dysfunction
